Organism: Homo sapiens
Source: DisGeNET, all sources
Class: Disease or Syndrome

Score 0.3 or more (1):
- ATP2A2 (ATPase sarcoplasmic/endoplasmic reticulum Ca2+ transporting 2)

Score 0.1 to 0.3 (1):
ACE

Score below 0.1, mostly text-mined (221):
REN, MME, EDN1, ADRB2, AGT, ST2, ADIPOQ, TNF, ACE2, ADRB1, CRP, GABPA, NR3C2, NFE2L2, AGTR1, ALB, LGALS3, PENK, VEGFA, GDF15, AHSG, ATM, MSTN, NRG1, IL6,
LOX, MMP2, RYR2, TGFB1, TP53, SLC33A1, AGXT2, TRIM63, MIR210, PGR-AS1, ABO, ACTN3, ADA, ADM, ADORA1, ADORA2A, ADORA2B, ADRA1A, ADRA2B, GRK2, AMPD1, APOA1, AQP2, B2M, BAX,
BCL2, BRS3, BSG, TSPO, CALCR, CALR, CASR, CD14, CD34, CHGA, CHRM3, CLU, COX8A, CRHR2, CRYGC, CST3, CTNNB1, CTSK, CYP2D6, CYP11B2, DECR1, DNAH8, DPP4, EDNRA, EDNRB,
EPO, ERBB2, VEGFD, GJA1, GPR17, GPR42, HDC, HMGCR, HMOX1, HNMT, HSPA1B, HSPB1, HSPB2, IFNG, IGF1, IL6ST, IL11, IL17A, IRS1, KCNE1, LCN2, LEPR, LGALS3BP, LIMK1, LPA,
SMAD3, MECP2, MMP9, MUC2, MYOG, NFKB1, NHS, GNE, NME3, NOS2, NOS3, NPPB, NPR2, OPRM1, PNMT, POMC, PON1, PPARA, MAPK8, PROC, PTBP1, RARRES2, RELA, RHO, ROS1,
S100B, TSPAN31, SCN10A, CCL2, CXCL12, SFTPB, SLC5A2, SLC6A2, SLC6A8, SMPD1, SOD2, SSTR4, TERF2, TIMP4, UQCRFS1, VDR, VWF, XDH, CXCR4, CSRP3, FGF23, RIPK1, HSPB3, LPAR2, TBPL1,
NOS1AP, HDAC9, RAPGEF5, CASP8AP2, LRPPRC, CXCR6, PPARGC1A, RALBP1, RIPK3, FSTL1, VSIG4, MMRN1, NT5C2, MPRIP, SIRT1, SRRM2, DDAH2, DDAH1, DKK3, IL37, RBMS3, PLEKHO1, KLF13, NANS, MOV10L1,
UGT1A1, PNO1, ACKR3, PNPLA2, HAMP, GINGF2, MARCKSL1, FSD1, ADIPOR2, ADM2, PIF1, PPP1R2C, FSD1L, MAK16, TRIM55, IL33, MUC16, DCD, DNAAF1, PRIMA1, ZFP90, IL34, MLKL, CRYGEP, RBM20,
CHAMP1, NANOS2, GASAL1, MIR126, MIR132, MIR137, MIR142, MIR144, MIR150, MIR155, MIR19B1, MIR205, MIR22, MIR27A, MIR28, MIR30A, MIR93, MIR487B, TLX1NB, MIR147B, MIR940

Disease: Chronic heart failure
UMLS: C0264716
